Relations of Homo sapiens ZSWIM1 in MSigDB transcription factor motif sets, through Pathway Commons

ZSWIM1 has its expression controlled by ESRRA; RFX1.